microRNA set: subtelomeric heterochromatin formation (GO:0031509)
Species: Mus musculus
Database: miEAA, GO Annotations indirect mature

microRNAs (10):
- mmu-miR-1192
- mmu-miR-137-3p
- mmu-miR-17-5p
- mmu-miR-192-5p
- mmu-miR-19b-3p
- mmu-miR-214-3p
- mmu-miR-26a-5p
- mmu-miR-301b-3p
- mmu-miR-495-3p
- mmu-miR-92a-3p
